Set: hydrophthalmos
Species: Homo sapiens
Database: Harmonizome dataset DISEASES Text-mining Gene-Disease Association Evidence Scores
Set type: disease
Association: gene-disease associations from automated text-mining of biomedical literature
Measurement: association by text-mining

Genes (32):
- LTBP2 (latent transforming growth factor beta binding protein 2)
- CYP1B1 (cytochrome P450 family 1 subfamily B member 1)
- FOXC1 (forkhead box C1)
- FBXO7 (F-box protein 7)
- LTBP3 (latent transforming growth factor beta binding protein 3)
- PITX2 (paired like homeodomain 2)
- CDK13 (cyclin dependent kinase 13)
- NF1 (neurofibromin 1)
- POMT2 (protein O-mannosyltransferase 2)
- MYOC (myocilin)
- PAX6 (paired box 6)
- COL4A1 (collagen type IV alpha 1 chain)
- FOXC2 (forkhead box C2)
- POMT1 (protein O-mannosyltransferase 1)
- MAP1B (microtubule associated protein 1B)
- PROX1 (prospero homeobox 1)
- CRYGS (crystallin gamma S)
- FKRP (fukutin related protein)
- GAP43 (growth associated protein 43)
- LRP2 (LDL receptor related protein 2)
- FKTN (fukutin)
- MFAP2 (microfibril associated protein 2)
- ANGPT2 (angiopoietin 2)
- ANGPT1 (angiopoietin 1)
- PIDD1 (p53-induced death domain protein 1)
- SAG (S-antigen visual arrestin)
- SPTBN1 (spectrin beta, non-erythrocytic 1)
- DAG1 (dystroglycan 1)
- NES (nestin)
- RHO (rhodopsin)
- IGF1R (insulin like growth factor 1 receptor)
- LHCGR (luteinizing hormone/choriogonadotropin receptor)
